# Trichorhinophalangeal syndrome type 2 ORPHA:502

Organism: Homo sapiens
Source: Enrichr library Orphanet Augmented 2021
Set type: genes associated with a disease
Resource: http://www.orphadata.org/

Genes (102):
UACA, SBF2, TRPS1, LRP1, WWC2, SRGAP1, SEMA3C, ADAMTSL1, CCDC80, AMOTL2, NCKAP1, FAP, FKBP9, AFF4, TNC, COL8A1, FAT4, PTPN14, LPP, NTN4, CKAP4, YAP1, PLK2, SERTAD4, DLC1,
LTBP2, NOTCH2, CRIM1, IL6ST, SAMD4A, BMPR2, PARVA, VEGFC, ARSJ, FNDC3B, PLOD2, THBS1, CDH11, RIN2, ANTXR1, HMCN1, WLS, PTPRK, COL4A1, THSD4, MYOF, SGMS2, OSMR, MPDZ, DYNC2H1,
FAM114A1, SYNC, GLI3, FRMD6, RND3, WNT5A, EFEMP1, DOCK1, SASH1, GPX8, LAMB2, AHNAK2, SEPTIN10, CTTNBP2NL, SRPX2, HTRA1, PPP2R3A, CLMP, ARHGAP29, PRSS23, TJP1, CC2D2A, GNG12, PALLD, LAMB1,
SNAI2, KIF13A, BICC1, FN1, DST, RAPH1, HEG1, FBN1, SLIT2, RASSF8, CAMSAP2, PRICKLE2, NRP1, COL12A1, LOX, KCNK2, EXT1, AFAP1, PARD3B, EGFR, FSTL1, TRIO, COL1A1, COL16A1, ITGAV,
TGFB2, SH3BP4
